Set: spermatid development (GO:0007286)
Species: Caenorhabditis elegans
Database: WormEnrichr library GO Biological Process AutoRIF
Set type: genes linked to the term through PubMed papers that mention both

Genes (119):
- acr-12 (AcetylCholine Receptor)
- ain-1 (ALG-1 INteracting protein)
- alfa-1 (ALS/FTD Associated gene homolog)
- alg-3 (Argonaute (plant)-Like Gene)
- alg-4 (Putative protein tag-76)
- ari-1.1 (E3 ubiquitin-protein ligase ari-1.1)
- cacn-1 (Splicing factor Cactin)
- car-1 (Protein LSM14 homolog car-1)
- cdc-25.1 (M-phase inducer phosphatase cdc-25.1)
- cdc-25.2 (M-phase inducer phosphatase;M-phase inducer phosphatase cdc-25.2)
- cdc-25.3 (M-phase inducer phosphatase cdc-25.3)
- cdc-48.1 (Transitional endoplasmic reticulum ATPase homolog 1)
- cdc-48.2 (Transitional endoplasmic reticulum ATPase homolog 2)
- cdk-1 (Cyclin-dependent kinase 1)
- ced-9 (Apoptosis regulator ced-9)
- cgh-1 (ATP-dependent RNA helicase cgh-1)
- cpb-1 (Cytoplasmic polyadenylation element-binding protein 1)
- cpb-3 (Cytoplasmic polyadenylation element-binding protein 3)
- cul-4 (Cullin-4)
- cyb-3 (G2/mitotic-specific cyclin-B3)
- cyl-1 (Cyclin L homolog cyl-1)
- daf-12 (Nuclear hormone receptor HR3;Nuclear hormone receptor family member daf-12)
- daf-16 (Forkhead box protein O)
- dbl-1 (Protein dbl-1)
- egl-1 (Programmed cell death activator egl-1)
- ergo-1 (Piwi domain-containing protein;Piwi-like protein ergo-1)
- eri-1 (3'-5' exonuclease eri-1)
- eri-9 (Zc3h12a-like Ribonuclease NYN domain-containing protein)
- F15E6.3 (Glycine-rich cell wall structural protein)
- fat-5 (Delta(9)-fatty-acid desaturase fat-5)
- fat-6 (Delta(9)-fatty-acid desaturase fat-6)
- fat-7 (Delta(9)-fatty-acid desaturase fat-7)
- fbf-1 (Fem-3 mRNA-binding factor 1)
- fbf-2 (Fem-3 mRNA-binding factor 2)
- fem-1 (Sex-determining protein fem-1)
- fem-3 (Sex-determination protein fem-3)
- fer-1 (C2 domain-containing protein;Sperm vesicle fusion protein fer-1)
- fog-1 (RRM domain-containing protein)
- fog-2 (F-box domain-containing protein)
- fog-3 (Anti-proliferative protein domain-containing protein)
- folt-1 (Folate transporter 1)
- gck-3 (Germinal center kinase 3)
- gcy-35 (Guanylate cyclase domain-containing protein;Soluble guanylate cyclase gcy-35)
- gld-1 (Female germline-specific tumor suppressor gld-1)
- gld-2 (Poly(A) RNA polymerase gld-2;polynucleotide adenylyltransferase)
- gld-3 (Defective in germ line development protein 3)
- gsp-1 (Serine/threonine-protein phosphatase PP1-alpha)
- gsp-3 (Serine/threonine-protein phosphatase PP1-gamma)
- gsp-4 (Serine/threonine-protein phosphatase PP1-delta)
- him-14 (MutS protein homolog him-14)
- him-3 (HORMA domain-containing protein)
- him-8 (C2H2-type domain-containing protein)
- hsf-1 (Heat shock transcription factor hsf-1)
- htas-1 (Histone H2A)
- htz-1 (Histone H2A.V)
- ife-2 (Eukaryotic translation initiation factor 4E-2)
- ife-3 (Eukaryotic translation initiation factor 4E-3)
- ifet-1 (Translational repressor ifet-1)
- lev-1 (Acetylcholine receptor subunit beta-type lev-1)
- lev-8 (AcetylCholine Receptor)
- lig-4 (DNA ligase IV)
- lin-41 (Protein lin-41)
- lsd-1 (Lysine-specific histone demethylase)
- mab-3 (Protein male abnormal 3)
- mev-1 (Succinate dehydrogenase cytochrome b560 subunit, mitochondrial)
- msh-5 (MutS protein homolog 5)
- nhr-49 (NR LBD domain-containing protein;Nuclear hormone receptor family member nhr-49)
- nhr-80 (Nuclear hormone receptor family member nhr-80)
- nrde-2 (Nuclear exosome regulator NRDE2)
- oma-1 (CCCH-type zinc finger protein oma-1)
- oma-2 (CCCH-type zinc finger protein oma-2)
- paf-1 (1-alkyl-2-acetylglycerophosphocholine esterase)
- patr-1 (Protein PAT1 homolog 1)
- prg-1 (Piwi-like protein 1)
- puf-8 (PUM-HD domain-containing protein)
- rad-51 (DNA repair protein RAD51 homolog)
- rnp-8 (RRM domain-containing protein)
- rrf-3 (RNA-directed RNA polymerase)
- rsd-2 (AF-9 ANC1 homology domain-containing protein;RSD-2 domain-containing protein)
- rsd-6 (Tudor domain-containing protein)
- set-17 (Histone-lysine N-methyltransferase set-17)
- snf-10 (Transporter)
- spe-10 (Palmitoyltransferase spe-10)
- spe-15 (Myosin VI cargo binding domain-containing protein;Myosin motor domain-containing protein)
- spe-27 (Spermatocyte protein spe-27)
- spe-29 (uncharacterized protein)
- spe-38 (uncharacterized protein)
- spe-4 (Presenilin spe-4)
- spe-42 (Dendritic cell-specific transmembrane protein-like domain-containing protein)
- spe-43 (uncharacterized protein)
- spe-44 (Transcription regulator spe-44)
- spe-45 (Ig-like domain-containing protein)
- spe-46 (uncharacterized protein)
- spe-47 (Major sperm protein)
- spe-5 (V-type proton ATPase subunit B 2)
- spe-6 (Serine/threonine-protein kinase spe-6)
- spe-8 (Spermatocyte protein spe-8)
- spe-9 (Sperm transmembrane protein 9)
- spr-5 (Lysine-specific histone demethylase 1)
- srb-13 (Serpentine receptor class beta-13)
- sup-26 (RRM domain-containing protein)
- swm-1 (Serine protease inhibitor swm-1)
- tiar-1 (Cytotoxic granule-associated RNA binding protein tiar-1;RRM domain-containing protein)
- tra-1 (Sex-determining transformer protein 1)
- tra-2 (Sex-determining transformer protein 2)
- ubc-18 (Ubiquitin-conjugating enzyme E2 ubc-18)
- ubxn-2 (SEP domain-containing protein;UBX domain-containing protein;UBX domain-containing protein 2)
- ubxn-3 (UBX domain-containing protein 3)
- unc-29 (Acetylcholine receptor subunit beta-type unc-29)
- unc-38 (Acetylcholine receptor subunit alpha-type unc-38)
- unc-63 (Acetylcholine receptor subunit alpha-type unc-63)
- vbh-1 (RNA helicase)
- vha-12 (V-type proton ATPase subunit B 1)
- vps-33.1 (Vacuolar protein sorting-associated protein 33A)
- vps-33.2 (Vacuolar protein sorting-associated protein 33B)
- wdr-5.1 (WD repeat-containing protein wdr-5.1)
- wdr-5.2 (WD repeat-containing protein wdr-5.2)
- wee-1.3 (Membrane-associated tyrosine- and threonine-specific cdc2-inhibitory kinase wee-1.3)
- zyg-1 (putative serine/threonine-protein kinase zyg-1)
